GO term: polyprenal reductase activity
Species: Sus scrofa
Database: Gene Ontology annotations
Description: Catalysis of the reaction: ditrans,polycis-polyprenal+ H+ + NADPH = ditrans,polycis-dolichal+ NADP.
Identifier: GO:0160198
Parent terms: is a oxidoreductase activity, acting on the CH-CH group of donors, NAD or NADP as acceptor
Aspect: molecular function
Evidence codes: IBA biological aspect of ancestor; IEA electronic annotation

Genes annotated directly (1):
- LOC100525350 (polyprenal reductase): enables, IEA; IBA
